ubiquitin protein ligase binding
Macaca mulatta, Gene Ontology annotations

Binding to a ubiquitin protein ligase enzyme, any of the E3 proteins.

Identifier: GO:0031625
Synonyms: ubiquitin ligase binding
Parent terms: is a ubiquitin-like protein ligase binding
Aspect: molecular function
Evidence codes: IBA biological aspect of ancestor; IEA electronic annotation

Genes annotated directly: enables, IEA (209):
HSPA8, BAG6, PRKAR2A, CASP10, CASC3, SYT11, SMC6, HM13, APC, MFN2, ERLIN2, NAE1, MAGEC2, HSPA5, NKD2, PACRG, TRAF2, JAK1, LRPPRC, TRAF1, PRR5L, UBXN7, PRDX6, TMBIM6, SMG5,
FOXO1, CASP8, ERLIN1, CAMLG, SKI, SHPRH, TGFBR1, CUL7, DAZAP2, DTX1, RALB, RNF34, CUL9, TRAF5, FAF2, ARRB2, EGFR, RAD18, MC4R, PATZ1, SMAD5, TPI1, MYOD1, MID1, PIAS2,
UBE2N, TUBB, BLZF1, ACVR1B, BCL2, SLF1, ARRB1, PAX6, FZD4, RBX1, YWHAE, MFHAS1, FANCL, FAF1, WRAP53, TNFRSF1B, AMBRA1, CALR, VCP, TRIB2, CACUL1, RTN4, MDM2, PYHIN1, FBXO7,
AUP1, TRIM28, TP53, PRKAR2B, RRAGA, CXCR4, PER1, SPART, RELA, ELOB, USP2, TRIB3, HSPA9, TXNIP, CHEK2, RNF186, UBE2B, NGFR, RPA2, TRAF4, HLTF, NFKBIA, SMAD1, USP25, BOK,
NFE2L2, CLU, EIF4E2, STING1, IKBKG, KDM4A, TSG101, LOC712294, RNF20, SNX9, UBE2T, PCBP2, RPL5, XRCC5, BECN1, NEK6, DBT, CCT2, HSPA1L, GLMN, JUN, RNF40, LAPTM4B, BCL10, YWHAZ,
ARIH1, SLF2, HDAC6, CUL1, DNM1L, BAG1, PLPBP, FZD5, RIGI, APBB1, MOAP1, LAPTM5, SMAD2, PRKAR1A, SMAD6, KCNQ1, FZD6, STX8, FZD8, PRKN, HSP90AA1, GPR37, MUL1, SCN5A, UQCRC1,
PINK1, RIPK1, HSPBP1, TCP1, UBXN1, USP13, UBE2A, SMAD3, CDKN1A, WFS1, SMAD7, PIAS4, GSK3B, ARRDC1, BRCA1, AICDA, HIF1A, FBXW7, BAG4, RALA, YOD1, RNF31, PPARGC1A, UBE2J1, TANK,
PML, PSMD1, DERL1, UBE2K, CRK, LIMK1, PIAS1, SFXN2, SCAMP3, EGR2, UBE2J2, DNAJA1, A0A1I7Q488, ERBB3, CD40, ANKRA2, SPOP, HSP90AB1, TRAF3, CUL2, VCL, NLK, PER3, ACTG1, UBE2G1,
IKBKE, TRIOBP, BAG5, RB1, RAD51D, SQSTM1, TNFRSF14, KCNH2, JAG1

Genes annotated directly: enables, IBA; IEA (14):
A0A5F7ZC55, AXIN1, AXIN2, CUL3, DET1, FATE1, FHIT, GABARAP, GABARAPL1, GABARAPL2, JKAMP, SNCAIP, TRIM37, UBOX5

Genes annotated directly: enables, IEA; IBA (7):
LTBR, CUL5, CUL4A, CUL4B, CACYBP, CCDC50, MAP1LC3A

Genes annotated directly: enables, IBA (8):
MAP1LC3C, RHOBTB3, LOC702827, SPOPL, F7HI62, F7C0Z6, MAP1LC3B, GGN
